Organism: Homo sapiens
Source: Harmonizome dataset InterPro Predicted Protein Domain Annotations
Set type: protein domain
Association: protein-protein domain associations by sequence similarity to domain signatures
Measurement: association by computational motif search

Genes (7):
IDE NRDC PITRM1 PMPCA PMPCB UQCRC1 UQCRC2

Set: Metalloenzyme, LuxS/M16 peptidase-like
Link: https://www.ebi.ac.uk/interpro/entry/IPR011249
